# Primary Progressive Nonfluent Aphasia

Organism: Homo sapiens
Source: DisGeNET, curated associations
Class: Mental or Behavioral Dysfunction

Associated genes (8):
- GRN (granulin precursor): score 0.40; ORPHANET; 1 papers
- MAPT (microtubule associated protein tau): score 0.36; ORPHANET; 1 papers
- C9orf72 (C9orf72-SMCR8 complex subunit): score 0.32; ORPHANET; 1 papers
- PSEN1 (presenilin 1): score 0.30; ORPHANET; 1 papers
- VCP (valosin containing protein): score 0.30; ORPHANET; 1 papers
- CHMP2B (charged multivesicular body protein 2B): score 0.30; ORPHANET; 1 papers
- TREM2 (triggering receptor expressed on myeloid cells 2): score 0.30; ORPHANET; 1 papers
- TMEM106B (transmembrane protein 106B): score 0.30; ORPHANET; 2 papers

UMLS: C0751706
